Organism: Candidozyma auris
Source: Gene Ontology annotations
Aspect: biological process
Evidence codes: IEA electronic annotation

Genes annotated directly (1):
- B9J08_003296: acts upstream of or within, IEA

GO term: N-terminal protein myristoylation
The covalent attachment of a myristoyl group to the N-terminal amino acid residue of a protein.
Identifier: GO:0006499
Parent terms: is a N-terminal protein lipidation; is a protein myristoylation
